CAPAN-2
Homo sapiens, Harmonizome dataset Sanger Dependency Map Cancer Cell Line Proteomics

cell line derived from Pancreatic Carcinoma Tumour (Cell Model Passports, SIDM00943)

Link: https://cellmodelpassports.sanger.ac.uk/passports/SIDM00943
Set type: cell line
Association: gene-cell line associations by differential expression of genes across cell lines
Measurement: protein expression by mass spectrometry

Higher abundance (99):
ABHD11, ADPGK, AKAP8, ALDH3B1, ALG1, ALG5, ANXA9, APLP2, ARL6IP5, ARMC8, ATAD1, C2CD5, CHID1, CHP1, CISD2, CNPY2, CRACR2B, CST6, CTSD, DHODH, DHRS2, DHRS7, DLAT, DNAJB12, DNAJB14,
DNAJC3, ECI1, ENDOD1, EPSTI1, FAM3C, FAM50A, FKBP2, FKBP8, FLNC, GALK1, GBP6, GCSH, GOLM1, GSTK1, HACL2, HDHD3, HIBADH, HMGCL, IGSF8, IPO11, JUND, KLK6, LAMP1, LAMTOR5, LCN2,
LENG1, LOC105374691, LOC105377329, LPCAT2, MANF, ME3, MECR, MGST2, MMS19, MPI, MRPL40, MRPL57, MUC1, NCEH1, NCOR1, NYX, OCIAD1, PABPN1, PCBD2, PEX14, PFKL, POR, PPA2, PPP6R3, PRDX3,
RCC1, SCCPDH, SEC62, SIGIRR, SLC20A2, SLC27A3, SLIT1, SLMAP, SORL1, SPATS2, SPCS2, SPTLC1, TCIRG1, TEX264, TIMM9, TLR3, TMEM41B, TMX2, TPP1, TRRAP, UBAC2, VMA12, VN1R110P, ZBTB48

Lower abundance (98):
PKN1, PPP1R14B, EIF3H, LDHB, STK26, GLO1, TIPRL, RNY3P2, GOLGA3, CCT8, HSP90AB2P, CAND1, CCT3, LOC100422168, ABCF1, VPS4A, EEF2, ACTR1B, TXLNG, ALG13, RAP1GDS1, CCNK, NAP1L1, CD99L2, ACTG1P22,
HSP90AB1, CCT7, AKAP9, INTS7, NUDCD2, SSX1, DENR, RTCB, PPME1, GSPT2, TSLIG3B, TRIM65, SBDS, GPX4, COPA, CCT4, EIF3I, RNF20, UBE2M, LDHA, NANS, PRIM2, IPO4, TSLIG2, OLA1,
TCP1, LZTFL1, COPS5, HAS1, RANBP3, KPNB1, CCT6B, IPO9, DDX6, MYH10, UBR4, UBE2A, XPO4, PSAT1, XPO1, CCT2, HIRIP3, CNTN5, USP14, NLRP1, RNF214, CCDC22, CCT5, DCAF16, ITPA,
NCKIPSD, RELA, GOPC, USP5, VTA1, CHORDC1, DRG1, EFR3A, RAB34, COPE, CCT6A, NTMT1, EPS15L1, GLCE, ENTPD8, ZPR1, TUBB, CUL1, TBC1D10B, CTPS1, PELO, GTPBP1, MAPK1
